Organism: Homo sapiens
Source: DSigDB
Evidence: PubChem bioassay activity

Targets (2):
- CYP2D6 (cytochrome P450 family 2 subfamily D member 6 (gene/pseudogene)): Potency 5.0119 uM
- PPARG (peroxisome proliferator activated receptor gamma)

Compound: clofibric acid
